Organism: Rattus norvegicus
Source: Alliance of Genome Resources disease annotations
Evidence codes: IEA electronic annotation

Associated genes (1):
- Naglu (N-acetyl-alpha-glucosaminidase): implicated via orthology, IEA based on NAGLU (Hsa), Naglu (Dme)

Disease: mucopolysaccharidosis type IIIB
A mucopolysaccharidosis III characterized by neurodegeneration, behavioral problems, mild skeletal changes, and shortened life span that has material basis in homozygous or compound heterozygous mutation in NAGLU on chromosome 17q21.2.
Identifier: DOID:0111394
Synonyms: MPS 3 B; MPS3B; MPS III B; MPS IIIB; MPSIIIB; MPS IIIB - Sanfilippo syndrome B
Parent terms: is a autosomal recessive disease; is a mucopolysaccharidosis III
